Disease: Kyphoscoliotic Ehlers-Danlos syndrome due to lysyl hydroxylase 1 deficiency
Species: Homo sapiens
Database: Orphanet rare diseases and associated genes
Description: A rare subtype of kyphoscoliotic Ehlers-Danlos syndrome characterized by congenital muscle hypotonia, congenital or early-onset kyphoscoliosis (progressive or non-progressive), and generalized joint hypermobility with dislocations/subluxations (in particular of the shoulders, hips, and knees). Additional common features are skin hyperextensibility, easy bruising of the skin, rupture/aneurysm of a medium-sized artery, osteopenia/osteoporosis, blue sclerae, umbilical or inguinal hernia, chest deformity, marfanoid habitus, talipes equinovarus, and refractive errors. Subtype-specific manifestations include skin fragility, atrophic scarring, scleral/ocular fragility/rupture, microcornea, and facial dysmorphology (like low‐set ears, epicanthal folds, down‐slanting palpebral fissures, high palate). Molecular testing is obligatory to confirm the diagnosis.
Identifier: ORPHA:1900
Parent terms: is a Kyphoscoliotic Ehlers-Danlos syndrome; is a Rare disorder with pigmented sclera

Associated genes (1):
- PLOD1 (procollagen-lysine,2-oxoglutarate 5-dioxygenase 1): disease-causing germline mutation(s), PMID:15979919 PMID:20301635
